Set: Serrated Adenocarcinoma
Species: Homo sapiens
Database: Harmonizome dataset DisGeNET Gene-Disease Associations
Link: https://www.disgenet.org/browser/0/1/0/C3472623
Set type: disease
Association: gene-disease associations curated from genetic association studies
Measurement: genetic association by data aggregation from genome-wide association and other genetic association studies

Genes (10):
ACTB, CXCL14, CD14, ANXA10, MRC1, BRAF, KRAS, HPCA, HLA-DOA, CRCP
